trans-synaptic signaling by BDNF, modulating synaptic transmission
Gallus gallus, Gene Ontology annotations

Cell-cell signaling between presynapse and postsynapse, via the vesicular release and reception of brain derived neurotrophic factor (BDNF), that modulates the synaptic transmission properties of the synapse.

Identifier: GO:0099183
Parent terms: is a trans-synaptic signaling by BDNF; is a trans-synaptic signaling, modulating synaptic transmission
Aspect: biological process
Evidence codes: IEA electronic annotation

Genes annotated directly (2):
- NTRK2 (neurotrophic receptor tyrosine kinase 2): involved in, IEA
- PLAT (plasminogen activator, tissue type): involved in, IEA
